Disease: intestinal volvulus
Species: Xenopus tropicalis
Database: Alliance of Genome Resources disease annotations
Description: An intestinal obstruction characterized by abnormal rotation of the intestines.
Identifier: DOID:8445
Synonyms: familial intestinal malrotation; intestine volvulus; twist of intestine, bowel, or colon; volvulus; volvulus of midgut
Parent terms: is a intestinal obstruction; is a Torsion Abnormality; is a Digestive System Abnormalities
Evidence codes: IEA electronic annotation

Associated genes (1):
- fgfr2 (fibroblast growth factor receptor 2): implicated via orthology, IEA based on FGFR2 (Hsa)
